Organism: Mus musculus
Source: Gene Ontology annotations
Aspect: biological process
Evidence codes: IBA biological aspect of ancestor; IDA direct assay; IEA electronic annotation; IMP mutant phenotype; ISO sequence orthology; ISS sequence or structural similarity

Genes annotated directly (130):
- Lamtor5 (late endosomal/lysosomal adaptor, MAPK and MTOR activator 5): involved in, ISS; IBA; ISO
- Mir34a (microRNA 34a): acts upstream of or within, IDA PMID:20548288
- Mir466f-1 (microRNA 466f-1): acts upstream of or within, IDA (occurs in liver) PMID:20548288
- Mir1983 (microRNA 1983): acts upstream of or within, IDA (occurs in liver) PMID:20548288
- Col4a6 (collagen, type IV, alpha 6): acts upstream of or within, IDA (occurs in liver) PMID:20548288
- Mir92-2 (microRNA 92-2): acts upstream of or within, IDA (occurs in liver) PMID:20548288
- Mir99a (microRNA 99a): acts upstream of or within, IDA (occurs in liver) PMID:20548288
- Mir22 (microRNA 22): acts upstream of or within, IDA (occurs in liver) PMID:20548288
- Mir382 (microRNA 382): acts upstream of or within, IDA (occurs in liver) PMID:20548288
- Mir130a (microRNA 130a): acts upstream of or within, IDA (occurs in liver) PMID:20548288
- Ntrk2 (neurotrophic tyrosine kinase, receptor, type 2): acts upstream of or within, IDA (occurs in retina ganglion cell layer) PMID:25542970
- Mir466j (microRNA 466j): acts upstream of or within, IDA (occurs in liver) PMID:20548288
- Mir351 (microRNA 351): acts upstream of or within, IDA (occurs in liver) PMID:20548288
- Mir31 (microRNA 31): acts upstream of or within, IDA (occurs in liver) PMID:20548288
- Pdgfd (platelet-derived growth factor, D polypeptide): acts upstream of or within, IDA (occurs in liver) PMID:20548288 | involved in, IEA
- Mir194-2 (microRNA 194-2): acts upstream of or within, IDA (occurs in liver) PMID:20548288
- Mir137 (microRNA 137): acts upstream of or within, IDA (occurs in liver) PMID:20548288
- Capn2 (calpain 2): involved in, IDA PMID:22711986; ISO; IEA
- Mir451a (microRNA 451a): acts upstream of or within, IDA (occurs in liver) PMID:20548288
- Mir466f-3 (microRNA 466f-3): acts upstream of or within, IDA (occurs in liver) PMID:20548288
- Mir200c (microRNA 200c): acts upstream of or within, IDA (occurs in liver) PMID:20548288
- Cdh1 (cadherin 1): acts upstream of or within, IDA (occurs in liver) PMID:20548288
- Mirlet7a-1 (microRNA let7a-1): acts upstream of or within, IDA (occurs in liver) PMID:20548288
- Cul3 (cullin 3): acts upstream of or within, ISO | involved in, IEA; ISO
- Mir379 (microRNA 379): acts upstream of or within, IDA (occurs in liver) PMID:20548288
- Mir466h (microRNA 466h): acts upstream of or within, IDA (occurs in liver) PMID:20548288
- Mirlet7i (microRNA let7i): acts upstream of or within, IDA (occurs in liver) PMID:20548288
- Mir365-1 (microRNA 365-1): acts upstream of or within, IDA (occurs in liver) PMID:20548288
- Mir378a (microRNA 378a): acts upstream of or within, IDA (occurs in liver) PMID:20548288
- Tnf (tumor necrosis factor): acts upstream of or within, IDA (occurs in liver) PMID:20548288
- Col5a2 (collagen, type V, alpha 2): acts upstream of or within, IDA (occurs in liver) PMID:20548288
- Mir217 (microRNA 217): acts upstream of or within, IDA (occurs in liver) PMID:20548288
- Xbp1 (X-box binding protein 1): involved in, IDA PMID:24753614
- Mir216b (microRNA 216b): acts upstream of or within, IDA (occurs in liver) PMID:20548288
- Mir101b (microRNA 101b): acts upstream of or within, IDA (occurs in liver) PMID:20548288
- Mir466f-4 (microRNA 466f-4): acts upstream of or within, IDA (occurs in liver) PMID:20548288
- Mir103-1 (microRNA 103-1): acts upstream of or within, IDA (occurs in liver) PMID:20548288
- Col6a1 (collagen, type VI, alpha 1): acts upstream of or within, IDA (occurs in liver) PMID:20548288
- Mir203 (microRNA 203): acts upstream of or within, IDA (occurs in liver) PMID:20548288
- Mir15a (microRNA 15a): acts upstream of or within, IDA (occurs in liver) PMID:20548288
- Mir1894 (microRNA 1894): acts upstream of or within, IDA (occurs in liver) PMID:20548288
- Sesn2 (sestrin 2): involved in, IMP PMID:25259925; IEA; ISO
- Nsmf (NMDA receptor synaptonuclear signaling and neuronal migration factor): involved in, ISS; ISO
- Mir183 (microRNA 183): acts upstream of or within, IDA (occurs in liver) PMID:20548288
- Mir669c (microRNA 669c): acts upstream of or within, IDA (occurs in liver) PMID:20548288
- Mir193a (microRNA 193a): acts upstream of or within, IDA (occurs in liver) PMID:20548288
- Mir676 (microRNA 676): acts upstream of or within, IDA (occurs in liver) PMID:20548288
- Mir200b (microRNA 200b): acts upstream of or within, IDA PMID:20548288
- Ass1 (argininosuccinate synthetase 1): involved in, IEA
- Dnmt3b (DNA methyltransferase 3B): acts upstream of or within, IDA (occurs in liver) PMID:20548288
- Hmgcs2 (3-hydroxy-3-methylglutaryl-Coenzyme A synthase 2): involved in, IEA
- Cpeb1 (cytoplasmic polyadenylation element binding protein 1): involved in, IDA PMID:20937770
- Mirlet7a-2 (microRNA let7a-2): acts upstream of or within, IDA (occurs in liver) PMID:20548288
- Mir425 (microRNA 425): acts upstream of or within, IDA (occurs in liver) PMID:20548288
- Cpeb3 (cytoplasmic polyadenylation element binding protein 3): involved in, IDA PMID:17024188; IDA PMID:20937770; IDA PMID:22153079; IDA PMID:22711986; 1 more
- Col16a1 (collagen, type XVI, alpha 1): acts upstream of or within, IDA (occurs in liver) PMID:20548288
- Mir365-2 (microRNA 365-2): acts upstream of or within, IDA (occurs in liver) PMID:20548288
- Mir466g (microRNA 466g): acts upstream of or within, IDA (occurs in liver) PMID:20548288
- Mir222 (microRNA 222): acts upstream of or within, IDA (occurs in liver) PMID:20548288
- Mir214 (microRNA 214): acts upstream of or within, IDA (occurs in liver) PMID:20548288
- Sesn1 (sestrin 1): involved in, IMP PMID:25259925; IEA
- Lamtor3 (late endosomal/lysosomal adaptor, MAPK and MTOR activator 3): involved in, ISS; IBA; IEA; ISO
- Dnmt3a (DNA methyltransferase 3A): acts upstream of or within, IDA (occurs in liver) PMID:20548288
- Mir30e (microRNA 30e): acts upstream of or within, IDA (occurs in liver) PMID:20548288
- Mirlet7d (microRNA let7d): acts upstream of or within, IDA (occurs in liver) PMID:20548288
- Mir134 (microRNA 134): acts upstream of or within, IDA (occurs in liver) PMID:20548288
- Mir346 (microRNA 346): acts upstream of or within, IDA (occurs in liver) PMID:20548288
- Mir708 (microRNA 708): acts upstream of or within, IDA (occurs in liver) PMID:20548288
- Col3a1 (collagen, type III, alpha 1): acts upstream of or within, IDA (occurs in liver) PMID:20548288
- Sh3bp4 (SH3-domain binding protein 4): involved in, ISS; IBA; IEA; ISO
- Mir455 (microRNA 455): acts upstream of or within, IDA (occurs in liver) PMID:20548288 | involved in, IEA
- Slc7a5 (solute carrier family 7 (cationic amino acid transporter, y+ system), member 5): involved in, IEA
- Col4a1 (collagen, type IV, alpha 1): acts upstream of or within, IDA (occurs in liver) PMID:20548288
- Mir92b (microRNA 92b): acts upstream of or within, IDA (occurs in liver) PMID:20548288
- Rptor (regulatory associated protein of MTOR, complex 1): involved in, ISS; IBA; ISO
- Mir224 (microRNA 224): acts upstream of or within, IDA (occurs in liver) PMID:20548288 | involved in, IEA
- Mir107 (microRNA 107): acts upstream of or within, IDA (occurs in liver) PMID:20548288
- Mir15b (microRNA 15b): acts upstream of or within, IDA (occurs in liver) PMID:20548288
- Mir101a (microRNA 101a): acts upstream of or within, IDA (occurs in liver) PMID:20548288
- Mirlet7f-2 (microRNA let7f-2): acts upstream of or within, IDA (occurs in liver) PMID:20548288
- Cebpb (CCAAT/enhancer binding protein beta): acts upstream of or within, IDA PMID:20548288
- Col1a1 (collagen, type I, alpha 1): acts upstream of or within, IDA PMID:20548288
- Dnmt1 (DNA methyltransferase 1): acts upstream of or within, IDA (occurs in liver) PMID:20548288
- Col1a2 (collagen, type I, alpha 2): acts upstream of or within, IDA (occurs in liver) PMID:20548288
- Mir30a (microRNA 30a): acts upstream of or within, IDA (occurs in liver) PMID:20548288
- Mmp2 (matrix metallopeptidase 2): acts upstream of or within, IDA (occurs in liver) PMID:20548288
- Mir762 (microRNA 762): acts upstream of or within, IDA (occurs in liver) PMID:20548288 | involved in, IEA
- Mir429 (microRNA 429): acts upstream of or within, IDA (occurs in liver) PMID:20548288
- Mir466f-2 (microRNA 466f-2): acts upstream of or within, IDA (occurs in liver) PMID:20548288
- Lamtor1 (late endosomal/lysosomal adaptor, MAPK and MTOR activator 1): involved in, IEA; ISS; IBA; ISO
- Egfr (epidermal growth factor receptor): involved in, IDA PMID:22711986
- Ipo5 (importin 5): involved in, IDA PMID:22730302
- Mir103-2 (microRNA 103-2): acts upstream of or within, IDA (occurs in liver) PMID:20548288
- Mir155 (microRNA 155): acts upstream of or within, IDA PMID:20548288
- Mir145a (microRNA 145a): acts upstream of or within, IDA (occurs in liver) PMID:20548288
- Pdgfc (platelet-derived growth factor, C polypeptide): acts upstream of or within, IDA (occurs in liver) PMID:20548288 | involved in, IEA
- Mir342 (microRNA 342): acts upstream of or within, IDA (occurs in liver) PMID:20548288 | involved in, IEA
- Mir194-1 (microRNA 194-1): acts upstream of or within, IDA (occurs in liver) PMID:20548288
- Mir221 (microRNA 221): acts upstream of or within, IDA (occurs in liver) PMID:20548288
- Mir674 (microRNA 674): acts upstream of or within, IDA (occurs in liver) PMID:20548288
- Lamtor2 (late endosomal/lysosomal adaptor, MAPK and MTOR activator 2): involved in, ISS; IBA; IEA; ISO
- Zeb1 (zinc finger E-box binding homeobox 1): acts upstream of or within, IDA (occurs in liver) PMID:20548288
- Mir30d (microRNA 30d): acts upstream of or within, IDA (occurs in liver) PMID:20548288
- Socs1 (suppressor of cytokine signaling 1): acts upstream of or within, IDA (occurs in liver) PMID:20548288
- Mir29c (microRNA 29c): acts upstream of or within, IDA (occurs in liver) PMID:20548288
- Mir192 (microRNA 192): acts upstream of or within, IDA (occurs in liver) PMID:20548288
- Mir199a-2 (microRNA 199a-2): acts upstream of or within, IDA (occurs in liver) PMID:20548288
- Neurl1a (neuralized E3 ubiquitin protein ligase 1A): involved in, IDA PMID:22153079
- Mmp3 (matrix metallopeptidase 3): acts upstream of or within, IDA (occurs in liver) PMID:20548288
- Mir199a-1 (microRNA 199a-1): acts upstream of or within, IDA (occurs in liver) PMID:20548288
- Mir802 (microRNA 802): acts upstream of or within, IDA (occurs in liver) PMID:20548288
- Mir1948 (microRNA 1948): acts upstream of or within, IDA (occurs in liver) PMID:20548288
- Sesn3 (sestrin 3): involved in, IMP PMID:25259925; IEA
- Mir421 (microRNA 421): acts upstream of or within, IDA (occurs in liver) PMID:20548288 | involved in, IEA
- Mir151 (microRNA 151): acts upstream of or within, IDA (occurs in liver) PMID:20548288
- Mir1224 (microRNA 1224): acts upstream of or within, IDA (occurs in liver) PMID:20548288
- Mir669f (microRNA 669f): acts upstream of or within, IDA (occurs in liver) PMID:20548288
- Klhl22 (kelch-like 22): acts upstream of or within, ISO | involved in, IMP PMID:29769719; IEA; ISO
- Mir191 (microRNA 191): acts upstream of or within, IDA (occurs in liver) PMID:20548288
- Mirlet7f-1 (microRNA let7f-1): acts upstream of or within, IDA (occurs in liver) PMID:20548288
- Pdgfra (platelet derived growth factor receptor, alpha polypeptide): acts upstream of or within, IDA (occurs in liver) PMID:20548288
- Cpeb4 (cytoplasmic polyadenylation element binding protein 4): involved in, IDA PMID:20937770; ISS; ISO
- Lamtor4 (late endosomal/lysosomal adaptor, MAPK and MTOR activator 4): involved in, IEA; ISS; IBA; ISO
- Mir872 (microRNA 872): acts upstream of or within, IDA (occurs in liver) PMID:20548288
- Mir486 (microRNA 486): acts upstream of or within, IDA (occurs in liver) PMID:20548288
- Mir466i (microRNA 466i): acts upstream of or within, IDA (occurs in liver) PMID:20548288
- Bcl2l1 (BCL2-like 1): acts upstream of or within, IMP (occurs in neuron) PMID:15231831
- Spaar: involved in, IMP PMID:28024296; IEA; ISO
- Mir92-1 (microRNA 92-1): acts upstream of or within, IDA (occurs in liver) PMID:20548288
- Mir122 (microRNA 122): acts upstream of or within, IDA (occurs in liver) PMID:20548288

Genes annotated directly: involved in, IEA; ISO (9):
Atp6ap1, Atp6v0c, Atp6v0d1, Atp6v1a, Atp6v1d, Glra2, Lars1, Mtor, Rbx1

Genes annotated directly: involved in, ISS; IEA; ISO (4):
Slc38a9, Rraga, Glra1, Rragb

Genes annotated directly: involved in, ISO (5):
Atp6v1e1, Atp7a, Glra3, Grin2a, Hsf1

Further genes annotated to more specific terms (49):
Agap2, Amigo1, Castor1, Castor2, Cyba, Cybb, Ep300, Fyn, Gclc, Gclm, Gria2, Grin2d, Grin3b, Hnf1a, Hpca, Lmnb1, Mat2a, Mir150, Mir154, Mir23a, Mir24-2, Mir27a, Mir301, Mir3072, Mir369,
Mir376a, Mir376b, Mir376c, Mir377, Mir409, Mir487b, Mir495, Mir496a, Mir539, Mir543, Mir544, Mir654, Mir666, Mir667, Nfe2l2, Nprl2, Prkn, Prmt1, Rragd, Samtor, Six1, Stambpl1, Ubr1, Ubr2

GO term: cellular response to amino acid stimulus
Any process that results in a change in state or activity of a cell (in terms of movement, secretion, enzyme production, gene expression, etc.) as a result of an amino acid stimulus. An amino acid is a carboxylic acids containing one or more amino groups.
Identifier: GO:0071230
Synonyms: cellular response to amino acid
Parent terms: is a response to amino acid; is a cellular response to acid chemical
Child terms with annotated genes: cellular response to methionine (7); cellular response to L-leucine (13); cellular response to phenylalanine (24); cellular response to thyroxine stimulus (2); cellular response to L-arginine (3); cellular response to L-glutamine (3); cellular response to L-glutamate (6); cellular response to 3,3',5-triiodo-L-thyronine (1); cellular response to glycine (4)
